Organism: Homo sapiens
Source: miEAA, miRTarBase mature

microRNAs (96):
- hsa-miR-103a-3p
- hsa-miR-1226-5p
- hsa-miR-1271-5p
- hsa-miR-1299
- hsa-miR-146a-5p
- hsa-miR-146b-5p
- hsa-miR-152-5p
- hsa-miR-15a-5p
- hsa-miR-15b-5p
- hsa-miR-16-5p
- hsa-miR-182-5p
- hsa-miR-185-3p
- hsa-miR-1910-3p
- hsa-miR-195-5p
- hsa-miR-197-5p
- hsa-miR-205-3p
- hsa-miR-2682-5p
- hsa-miR-26b-3p
- hsa-miR-298
- hsa-miR-3132
- hsa-miR-3135b
- hsa-miR-3173-3p
- hsa-miR-3184-5p
- hsa-miR-34a-5p
- hsa-miR-34b-5p
- hsa-miR-34c-5p
- hsa-miR-3649
- hsa-miR-3652
- hsa-miR-3925-5p
- hsa-miR-3936
- hsa-miR-3940-3p
- hsa-miR-423-5p
- hsa-miR-424-5p
- hsa-miR-4263
- hsa-miR-4269
- hsa-miR-4430
- hsa-miR-4451
- hsa-miR-4492
- hsa-miR-4498
- hsa-miR-449a
- hsa-miR-449b-5p
- hsa-miR-449c-5p
- hsa-miR-4514
- hsa-miR-4524a-5p
- hsa-miR-4524b-5p
- hsa-miR-4533
- hsa-miR-4692
- hsa-miR-4742-5p
- hsa-miR-4747-5p
- hsa-miR-4764-3p
- hsa-miR-4779
- hsa-miR-4782-5p
- hsa-miR-483-3p
- hsa-miR-497-5p
- hsa-miR-5001-5p
- hsa-miR-503-5p
- hsa-miR-516b-5p
- hsa-miR-5196-5p
- hsa-miR-5197-3p
- hsa-miR-526b-5p
- hsa-miR-548au-3p
- hsa-miR-5706
- hsa-miR-576-5p
- hsa-miR-589-5p
- hsa-miR-6128
- hsa-miR-627-3p
- hsa-miR-646
- hsa-miR-6505-5p
- hsa-miR-6511a-5p
- hsa-miR-6715b-5p
- hsa-miR-6734-5p
- hsa-miR-6757-3p
- hsa-miR-6758-5p
- hsa-miR-6762-5p
- hsa-miR-6804-5p
- hsa-miR-6805-5p
- hsa-miR-6821-3p
- hsa-miR-6832-5p
- hsa-miR-6834-5p
- hsa-miR-6838-5p
- hsa-miR-6845-5p
- hsa-miR-6846-5p
- hsa-miR-6848-5p
- hsa-miR-6856-5p
- hsa-miR-6861-3p
- hsa-miR-6873-5p
- hsa-miR-6881-3p
- hsa-miR-6891-5p
- hsa-miR-7-5p
- hsa-miR-7150
- hsa-miR-7153-5p
- hsa-miR-762
- hsa-miR-875-3p
- hsa-miR-877-3p
- hsa-miR-9500
- hsa-miR-96-5p

microRNA set: PPP1R11
